Organism: Xenopus laevis
Source: Alliance of Genome Resources disease annotations
Further genes annotated only to more specific terms: 437
Evidence codes: IEA electronic annotation

Associated genes (44):
- abo.2.L (ABO, alpha 1-3-N-acetylgalactosaminyltransferase and alpha 1-3-galactosyltransferase gene 2 L homeolog): implicated via orthology, IEA based on ABO (Hsa)
- abo.3.L (ABO, alpha 1-3-N-acetylgalactosaminyltransferase and alpha 1-3-galactosyltransferase gene 3 L homeolog): implicated via orthology, IEA based on ABO (Hsa)
- abo.4.L (ABO, alpha 1-3-N-acetylgalactosaminyltransferase and alpha 1-3-galactosyltransferase gene 4 L homeolog): implicated via orthology, IEA based on ABO (Hsa)
- abop.L: implicated via orthology, IEA based on ABO (Hsa)
- adam13.L (ADAM metallopeptidase domain 13 L homeolog): implicated via orthology, IEA based on ADAM33 (Hsa)
- adam13.S (ADAM metallopeptidase domain 13 S homeolog): implicated via orthology, IEA based on ADAM33 (Hsa)
- aicda.L (activation-induced cytidine deaminase L homeolog): marker via orthology, IEA based on AICDA (Hsa)
- aicda.S (activation-induced cytidine deaminase S homeolog): marker via orthology, IEA based on AICDA (Hsa)
- bcl2.L (B-cell CLL/lymphoma 2 L homeolog): marker via orthology, IEA based on BCL2 (Hsa)
- bcl2.S (B-cell CLL/lymphoma 2 S homeolog): marker via orthology, IEA based on BCL2 (Hsa)
- c3.L (complement C3 L homeolog): implicated via orthology, IEA based on C3 (Hsa)
- c3.S (complement C3 S homeolog): implicated via orthology, IEA based on C3 (Hsa)
- casp1.L (caspase 1 L homeolog): marker via orthology, IEA based on CASP1 (Hsa)
- casp1.S (caspase 1 S homeolog): marker via orthology, IEA based on CASP1 (Hsa)
- cat.2.L (catalase, gene 2 L homeolog): marker via orthology, IEA based on CAT (Hsa)
- cat.2.S (catalase, gene 2 S homeolog): marker via orthology, IEA based on CAT (Hsa)
- cat.3.L (catalase, gene 3 L homeolog): marker via orthology, IEA based on CAT (Hsa)
- cat.3.S (catalase, gene 3 S homeolog): marker via orthology, IEA based on CAT (Hsa)
- cat.L (catalase, gene 1 L homeolog): marker via orthology, IEA based on CAT (Hsa)
- ccl5.L (chemokine (C-C motif) ligand 5 L homeolog): implicated via orthology, IEA based on CCL5 (Hsa) | marker via orthology, IEA based on CCL5 (Hsa)
- ccl5.S (chemokine (C-C motif) ligand 5 S homeolog): marker via orthology, IEA based on CCL5 (Hsa) | implicated via orthology, IEA based on CCL5 (Hsa)
- cxcl10.L (C-X-C motif chemokine ligand 10 L homeolog): marker via orthology, IEA based on CXCL10 (Hsa)
- cxcl10.S (C-X-C motif chemokine ligand 10 S homeolog): marker via orthology, IEA based on CXCL10 (Hsa)
- cxcr3.L (C-X-C motif chemokine receptor 3 L homeolog): marker via orthology, IEA based on CXCR3 (Hsa)
- cxcr3.S (C-X-C motif chemokine receptor 3 S homeolog): marker via orthology, IEA based on CXCR3 (Hsa)
- dock8.L (dedicator of cytokinesis 8 L homeolog): implicated via orthology, IEA based on DOCK8 (Hsa)
- il4r.L (interleukin 4 receptor L homeolog): implicated via orthology, IEA based on IL4R (Hsa)
- il4r.S (interleukin 4 receptor S homeolog): implicated via orthology, IEA based on IL4R (Hsa)
- il6.L (interleukin 6 L homeolog): marker via orthology, IEA based on IL6 (Hsa)
- il6.S (interleukin 6 S homeolog): marker via orthology, IEA based on IL6 (Hsa)
- mpo.L (myeloperoxidase L homeolog): marker via orthology, IEA based on MPO (Hsa)
- mpo.S (myeloperoxidase S homeolog): marker via orthology, IEA based on MPO (Hsa)
- muc5ac.L (mucin 5AC, oligomeric mucus/gel-forming L homeolog): marker via orthology, IEA based on MUC5AC (Hsa)
- muc5ac.S (mucin 5AC, oligomeric mucus/gel-forming S homeolog): marker via orthology, IEA based on MUC5AC (Hsa)
- nfkbia.L (NFKB inhibitor alpha L homeolog): implicated via orthology, IEA based on NFKBIA (Hsa)
- nfkbia.S (NFKB inhibitor alpha S homeolog): implicated via orthology, IEA based on NFKBIA (Hsa)
- nos2.L (nitric oxide synthase 2 L homeolog): implicated via orthology, IEA based on NOS2 (Hsa)
- nos2.S (nitric oxide synthase 2 S homeolog): implicated via orthology, IEA based on NOS2 (Hsa)
- postn.L (periostin, osteoblast specific factor L homeolog): marker via orthology, IEA based on POSTN (Hsa)
- postn.S (periostin, osteoblast specific factor S homeolog): marker via orthology, IEA based on POSTN (Hsa)
- tnf.L (tumor necrosis factor L homeolog): marker via orthology, IEA based on TNF (Hsa) | implicated via orthology, IEA based on TNF (Hsa)
- tnf.S (tumor necrosis factor S homeolog): marker via orthology, IEA based on TNF (Hsa) | implicated via orthology, IEA based on TNF (Hsa)
- vdr.L (vitamin D receptor L homeolog): implicated via orthology, IEA based on VDR (Hsa)
- vdr.S (vitamin D receptor S homeolog): implicated via orthology, IEA based on VDR (Hsa)

Disease: viral infectious disease
A disease by infectious agent that results in infection, has material basis in Viruses.
Identifier: DOID:934
Synonyms: Viral Disease; viral diseases; Viral Infection; viral infections; Viral Infectious Diseases; Virus Disease
Parent terms: is a disease by infectious agent
Child terms with annotated genes: adult T-cell leukemia/lymphoma (15); immunodeficiency 31B (2); viral pneumonia (1); hand, foot and mouth disease (3); vestibular neuronitis (4); respiratory syncytial virus infectious disease (29); viral hepatitis (185); acute disseminated encephalomyelitis (4); chronic fatigue syndrome (16); viral exanthem (2); DNA Virus Infections (175); Viral Skin Diseases (52); Opportunistic Infections (37); RNA Virus Infections (337); Central Nervous System Viral Diseases (20); Sexually Transmitted Diseases (113); Slow Virus Diseases (17); Tumor Virus Infections (76); Viral Eye Infections (2); Arbovirus Infections (26)
